Organism: Homo sapiens
Source: Harmonizome dataset HMDB Metabolites of Enzymes
Set type: metabolite
Association: protein-metabolite associations by manual literature curation
Measurement: association by literature curation

Genes (34):
- PNLIP (pancreatic lipase)
- P4HB (prolyl 4-hydroxylase subunit beta)
- APOE (apolipoprotein E)
- APOA5 (apolipoprotein A5)
- DGAT2 (diacylglycerol O-acyltransferase 2)
- MOGAT1 (monoacylglycerol O-acyltransferase 1)
- CETP (cholesteryl ester transfer protein)
- CD36 (CD36 molecule (CD36 blood group))
- CPT1A (carnitine palmitoyltransferase 1A)
- MTTP (microsomal triglyceride transfer protein)
- APOA1 (apolipoprotein A1)
- LPL (lipoprotein lipase)
- MOGAT3 (monoacylglycerol O-acyltransferase 3)
- CPT2 (carnitine palmitoyltransferase 2)
- APOB (apolipoprotein B)
- PNLIPRP2 (pancreatic lipase related protein 2 (gene/pseudogene))
- APOC3 (apolipoprotein C3)
- CPT1B (carnitine palmitoyltransferase 1B)
- CEL (carboxyl ester lipase)
- LIPG (lipase G, endothelial type)
- LIPE (lipase E, hormone sensitive type)
- MGLL (monoglyceride lipase)
- LIPF (lipase F, gastric type)
- DGAT1 (diacylglycerol O-acyltransferase 1)
- PNLIPRP1 (pancreatic lipase related protein 1)
- PNPLA4 (patatin like domain 4, phospholipase and triacylglycerol lipase)
- PLB1 (phospholipase B1)
- MOGAT2 (monoacylglycerol O-acyltransferase 2)
- PNPLA3 (patatin like domain 3, 1-acylglycerol-3-phosphate O-acyltransferase)
- CES1 (carboxylesterase 1)
- LIPC (lipase C, hepatic type)
- SLC27A1 (solute carrier family 27 member 1)
- LIPA (lipase A, lysosomal acid type)
- APOA4 (apolipoprotein A4)

Set: TG(18:1(9Z)/24:1(15Z)/22:1(13Z))
Link: http://www.hmdb.ca/metabolites/HMDB49984
